Organism: Homo sapiens
Source: Enrichr library PFOCR Pathways 2023
Set type: genes read from a pathway figure of a published paper
Resource: https://pfocr.wikipathways.org/

Genes (10):
- IRF3 (interferon regulatory factor 3)
- IRF7 (interferon regulatory factor 7)
- IRF9 (interferon regulatory factor 9)
- MAVS (mitochondrial antiviral signaling protein)
- TIRAP (TIR domain containing adaptor protein)
- TLR1 (toll like receptor 1)
- TLR3 (toll like receptor 3)
- TLR9 (toll like receptor 9)
- TRAF6 (TNF receptor associated factor 6)
- TYK2 (tyrosine kinase 2)

Set: PMC3815777 F2
Study: PMC3815777
